# antiviral innate immune response

Organism: Homo sapiens
Source: Gene Ontology annotations
Aspect: biological process
Evidence codes: IBA biological aspect of ancestor; IDA direct assay; IEA electronic annotation; IEP expression pattern; IMP mutant phenotype; IPI physical interaction; ISS sequence or structural similarity

A defense response against viruses mediated through an innate immune response. An innate immune response is mediated by germline encoded components that directly recognize components of potential pathogens.

Genes annotated directly (92):
- TRIM5 (tripartite motif containing 5): involved in, IDA PMID:18248090
- TRIM26 (tripartite motif containing 26): involved in, IDA PMID:18248090
- CXCL10 (C-X-C motif chemokine ligand 10): involved in, IEP (part of cellular respiration; part of CL:0005384) in interaction with taxon 381518 PMID:25930096
- TRAF6 (TNF receptor associated factor 6): involved in, IDA PMID:18984593
- TRIM28 (tripartite motif containing 28): involved in, IDA PMID:18248090
- UBE2N (ubiquitin conjugating enzyme E2 N): involved in, IDA PMID:35893676
- DUOX1 (dual oxidase 1): involved in, IMP PMID:34168077; IEA
- PDE12 (phosphodiesterase 12): involved in, IDA PMID:15231837
- TRIM32 (tripartite motif containing 32): involved in, IDA PMID:18248090
- TRIM65 (tripartite motif containing 65): acts upstream of or within, IDA PMID:28031478; IMP PMID:28031478 | involved in, IEA
- RNF135 (ring finger protein 135): involved in, IMP PMID:28469175; IMP PMID:31006531; IEA
- TMEM120A (transmembrane protein 120A): involved in, IMP PMID:35013224; IEA
- SERINC5 (serine incorporator 5): involved in, IDA PMID:26416733; IDA PMID:26416734; IDA PMID:37474505
- DHX35 (DEAH-box helicase 35): involved in, IMP PMID:39037956; IEA
- NMBR (neuromedin B receptor): involved in, IMP PMID:31601264; IEA
- HDAC6 (histone deacetylase 6): involved in, ISS; IEA
- OAS1 (2'-5'-oligoadenylate synthetase 1): involved in, IEP (part of cellular respiration; part of CL:0005384) in interaction with taxon 381518 PMID:25930096; IDA in interaction with taxon 2697049 PMID:34581622; IBA
- IRF3 (interferon regulatory factor 3): involved in, IDA PMID:9891032
- TRIM14 (tripartite motif containing 14): involved in, IDA PMID:18248090
- UBE2W (ubiquitin conjugating enzyme E2 W): involved in, IDA PMID:35893676
- ZDHHC11 (zDHHC palmitoyltransferase 11): involved in, IMP PMID:29429998; IBA
- MX1 (MX dynamin like GTPase 1): involved in, IEP (part of cellular respiration; part of cellular respiration; part of CL:0005384; part of cellular respiration; part of CL:0005384) in interaction with taxon 381518 PMID:25930096
- TRIM7 (tripartite motif containing 7): involved in, IDA PMID:35893676; IEA
- NLRP1 (NLR family pyrin domain containing 1): involved in, IDA PMID:33093214
- ATAD3A (ATPase family AAA domain containing 3A): involved in, IMP PMID:31522117
- TBK1 (TANK binding kinase 1): involved in, IDA PMID:14703513; IDA (part of positive regulation of type I interferon production) PMID:14703513; IDA PMID:22394562; IDA (part of positive regulation of type I interferon production) PMID:22394562
- RPSA (ribosomal protein SA): involved in, IDA PMID:38114488
- CLPB (ClpB family mitochondrial disaggregase): involved in, IDA PMID:31522117
- TRIM31 (tripartite motif containing 31): involved in, IMP PMID:18248090; IDA PMID:27992402
- PHB1 (prohibitin 1): involved in, IDA PMID:31522117; IEA
- DHX15 (DEAH-box helicase 15): involved in, IDA PMID:24990078; IEA
- GBP5 (guanylate binding protein 5): involved in, IDA PMID:31091448
- ZBP1 (Z-DNA binding protein 1): involved in, IDA PMID:34192517; IBA
- UAP1 (UDP-N-acetylglucosamine pyrophosphorylase 1): involved in, IDA (part of positive regulation of type I interferon production) PMID:36603579
- NCK1 (NCK adaptor protein 1): involved in, IDA PMID:18835251
- TRIM10 (tripartite motif containing 10): involved in, IEA
- TRIM62 (tripartite motif containing 62): involved in, IMP PMID:18248090
- KAT2A (lysine acetyltransferase 2A): involved in, IDA PMID:39694035
- NLRP6 (NLR family pyrin domain containing 6): involved in, IDA PMID:34161762; IEA
- TRIM13 (tripartite motif containing 13): involved in, IDA PMID:18248090
- HERC5 (HECT and RLD domain containing E3 ubiquitin protein ligase 5): involved in, IDA PMID:38421872; IDA PMID:38652662
- PRKRA (protein activator of interferon induced protein kinase EIF2AK2): involved in, IDA PMID:26454002
- SERINC3 (serine incorporator 3): involved in, IDA PMID:26416733; IDA PMID:26416734; IDA PMID:37474505
- MID2 (midline 2): involved in, IDA PMID:18248090
- PML (PML nuclear body scaffold): involved in, IDA PMID:18248090; IEA
- MYO1F (myosin IF): involved in, IDA PMID:39694035
- TNF (tumor necrosis factor): involved in, IDA PMID:11773383
- TRIM8 (tripartite motif containing 8): involved in, IDA PMID:18248090; IEA
- CARD8 (caspase recruitment domain family member 8): involved in, IDA PMID:33542150
- OTUD4 (OTU deubiquitinase 4): involved in, IDA PMID:36943869
- TRAF3 (TNF receptor associated factor 3): involved in, IDA PMID:19898473
- RELA (RELA proto-oncogene, NF-kB subunit): involved in, IDA PMID:38114488
- TRIM21 (tripartite motif containing 21): involved in, IDA PMID:18248090; IDA PMID:36943869
- IFIT1 (interferon induced protein with tetratricopeptide repeats 1): involved in, IDA PMID:19008854; IEP (part of cellular respiration; part of CL:0005384) in interaction with taxon 381518 PMID:25930096; IBA
- TRIM27 (tripartite motif containing 27): involved in, IDA PMID:18248090; IDA PMID:29688809; IEA
- PHB2 (prohibitin 2): involved in, IDA PMID:31522117; IEA
- STING1 (stimulator of interferon response cGAMP interactor 1): involved in, IDA PMID:21074459; IDA PMID:38421872; IDA PMID:41747053
- DHX16 (DEAH-box helicase 16): involved in, IDA PMID:35263596; IEA
- AKAP1 (A-kinase anchoring protein 1): involved in, IMP PMID:31522117
- TRIM15 (tripartite motif containing 15): involved in, IMP PMID:18248090
- IFIH1 (interferon induced with helicase C domain 1): involved in, IDA PMID:15563593; IDA PMID:40184173; IBA; IEA
- MARCHF2 (membrane associated ring-CH-type finger 2): involved in, ISS
- HERC6 (HECT and RLD domain containing E3 ubiquitin protein ligase family member 6): involved in, IEA
- TRIM6 (tripartite motif containing 6): involved in, IDA PMID:35263596
- TRIM11 (tripartite motif containing 11): involved in, IMP PMID:18248090; IEA
- CGAS (cyclic GMP-AMP synthase): involved in, IDA PMID:38421872
- USP18 (ubiquitin specific peptidase 18): involved in, IDA PMID:27801882
- MAVS (mitochondrial antiviral signaling protein): acts upstream of or within, IMP PMID:31390091 | involved in, IDA PMID:16177806; IDA PMID:27992402
- MBL2 (mannose binding lectin 2): involved in, IDA PMID:35102342
- SMARCA5 (SNF2 related chromatin remodeling ATPase 5): involved in, IDA PMID:38114488
- APOBEC3F (apolipoprotein B mRNA editing enzyme catalytic subunit 3F): involved in, IDA PMID:16378963; IDA PMID:21835787; IDA PMID:22915799
- USP20 (ubiquitin specific peptidase 20): involved in, IDA PMID:27801882
- APOBEC3G (apolipoprotein B mRNA editing enzyme catalytic subunit 3G): involved in, IDA PMID:16378963
- SENP7 (SUMO specific peptidase 7): involved in, ISS; IEA
- TRIM59 (tripartite motif containing 59): involved in, IEA
- TRIM35 (tripartite motif containing 35): involved in, IDA PMID:18248090
- DUS2 (dihydrouridine synthase 2): involved in, IPI with EIF2AK2 PMID:18096616
- UBL7 (ubiquitin like 7): involved in, IDA PMID:36943869
- IFIT3 (interferon induced protein with tetratricopeptide repeats 3): involved in, IDA PMID:21642987; IBA
- ZDHHC1 (zDHHC palmitoyltransferase 1): involved in, IMP PMID:25299331; IBA
- NMB (neuromedin B): involved in, ISS; IEA
- PBLD (phenazine biosynthesis like protein domain containing): involved in, IDA PMID:39362857; IDA PMID:39779683; IEA
- SYK (spleen associated tyrosine kinase): involved in, IDA PMID:39694035
- TRIM25 (tripartite motif containing 25): involved in, IDA PMID:17392790; IDA PMID:18248090; IEA
- GBP2 (guanylate binding protein 2): involved in, IDA PMID:31091448
- TRAF3IP3 (TRAF3 interacting protein 3): acts upstream of or within, IMP PMID:31390091
- USP7 (ubiquitin specific peptidase 7): involved in, IDA PMID:29688809
- RIGI (RNA sensor RIG-I): involved in, IDA PMID:17392790; IDA PMID:28469175; IBA; IEA
- MORC3 (MORC family CW-type zinc finger 3): involved in, IDA PMID:27440897; IBA
- EIF2AK2 (eukaryotic translation initiation factor 2 alpha kinase 2): involved in, IDA PMID:22948139
- IFIT2 (interferon induced protein with tetratricopeptide repeats 2): acts upstream of or within, IDA PMID:31390091 | involved in, IDA PMID:19416887; IBA
- USP44 (ubiquitin specific peptidase 44): involved in, IDA PMID:31968013

Genes annotated directly: involved in, IBA (7):
- DHX58 (DExH-box helicase 58)
- IFIT1B (interferon induced protein with tetratricopeptide repeats 1B)
- IFIT5 (interferon induced protein with tetratricopeptide repeats 5)
- OAS2 (2'-5'-oligoadenylate synthetase 2)
- OAS3 (2'-5'-oligoadenylate synthetase 3)
- OASL (2'-5'-oligoadenylate synthetase like)
- ZDHHC11B (zDHHC palmitoyltransferase 11B (putative))

Complexes and other annotated entities (1):
- USP7-TRIM27 ubiquitinase/deubiquitinase complex: involved in, IDA PMID:29688809

Identifier: GO:0140374
Parent terms: is a innate immune response; is a defense response to virus
